hsa-miR-4732-5p
Homo sapiens, Harmonizome dataset TargetScan Predicted Conserved microRNA Targets

Link: http://www.targetscan.org/cgi-bin/targetscan/vert_70/targetscan.cgi?mirg=hsa-miR-4732-5p
Set type: microRNA
Association: target gene-microRNA associations predicted using conserved miRNA seed sequences
Measurement: association by computational motif search

Genes (45):
PSMA5 PPM1E ALKBH5 ARRDC1-AS1 BCLAF1 NHLH1 CALML4 PARM1 ALS2 ZFP30 CPSF6 CS ACVR2B FAM222B MACF1 RAB3GAP2 ANKHD1 C11orf58 TSPAN18 APBB3 ANKRD17 CDV3 UBE2D2 DPP9 DDX5
KLHL29 PTPN11 GDNF TLE4 FLRT2 CBX5 SPRYD4 PDE4D LHX6 TET1 DAZAP2 NPAS4 KLHL23 PHOSPHO2-KLHL23 UBE2R2 ANK3 YWHAZ NEBL TOB2 ATP1B4
